Gene list: ESMOLOL
Species: Homo sapiens
Database: Harmonizome dataset DGIdb Drug Targets 2026
Description: A carboxylic ester that is methyl 3-(4-hydroxyphenyl)propanoate in which the hydrogen attached to the phenoic hydroxy group is substituted by a 2-hydroxy-3-(isopropylamino)propyl group. A cardioselective and short-acting beta1 receptor blocker with rapid onset but lacking intrinsic sympathomimetic and membrane-stabilising properties, it is used as the hydrochloride salt in the management of supraventricular arrhythmias, and for the control of hypertension and tachycardia during surgery. (Chemical Entities of Biological Interest Ontology, CHEBI_4856)
Link: https://dgidb.org/results?searchType=drug&searchTerms=ESMOLOL
Set type: drug
Association: protein-drug associations by data aggregation and curation
Measurement: association by data aggregation

Genes (4):
GRK4, ADRB1, GRK5, ADRA2C
